Structure: yellow club
Species: Drosophila melanogaster
Database: Alliance of Genome Resources curated wild-type expression
Description: Club-shaped, anteriorly located ventral sclerite of the wing hinge.
Identifier: FBbt:00004743
Parent terms: is a wing sclerite

Genes expressed here (1):
- Ten-m (Tenascin major): (wandering third instar larval stage, immunohistochemistry) PMID:9142491
